GO term: protein binding (part 20 of 22)
Species: Mus musculus
Database: Gene Ontology annotations
Description: Binding to a protein.
Identifier: GO:0005515
Synonyms: protein amino acid binding
Parent terms: is a binding
Child terms with annotated genes: SNARE binding (113); opsonin binding (22); complement binding (26); farnesylated protein binding (1); G-protein alpha-subunit binding (43); fibronectin binding (40); p53 binding (76); opsin binding (5); dystroglycan binding (14); signaling receptor binding (1476); calmodulin binding (125); lamin binding (18); profilin binding (12); beta-catenin binding (115); cytoskeletal protein binding (1001); transcription factor binding (654); Wnt-protein binding (30); growth factor binding (144); enzyme binding (2388); protein domain specific binding (804); cytokine binding (146); clathrin binding (51); cyclin binding (35); hemoglobin binding (10); GTP-dependent protein binding (27); beta-2-microglobulin binding (26); kininogen binding (4); heat shock protein binding (155); translation initiation factor binding (38); G-protein beta-subunit binding (26); G-protein gamma-subunit binding (3); haptoglobin binding (4); ubiquitin-like protein binding (115); copper-dependent protein binding (3); GTPase activating protein binding (21); apolipoprotein binding (18); very-low-density lipoprotein particle binding (5); inhibin binding (5); nodal binding (5); co-receptor binding (12); histone binding (163); identical protein binding (2563); X11-like protein binding (1); ATP-dependent protein binding (12); laminin binding (32); proteoglycan binding (53); angiostatin binding (4); phosphatidylinositol 3-kinase binding (43); insulin binding (5); insulin receptor substrate binding (15); transmembrane transporter binding (179); S100 protein binding (14); bone sialoprotein binding (1); alpha-catenin binding (12); gamma-catenin binding (14); dynein light chain binding (12); dynein heavy chain binding (15); dynein intermediate chain binding (40); TRAIL binding (3); SMAD binding (87)
Aspect: molecular function
Further genes annotated only to more specific terms: 3836
Evidence codes: IDA direct assay; IGI genetic interaction; IMP mutant phenotype; IPI physical interaction; ISS sequence or structural similarity

Genes annotated directly, continued:
- Taf1b: enables, IPI with UniProtKB:P21333 PMID:21228480; IPI with Taf1c (has input Taf1c) PMID:9050847; IPI with Tbp (has input Tbp) PMID:9050847; IPI with Taf1a (has input Taf1a) PMID:9050847
- Taf1c (TATA-box binding protein associated factor, RNA polymerase I, C): enables, IPI with Tbp (has input Tbp) PMID:9050847; IPI with Taf1a (has input Taf1a) PMID:9050847; IPI with Taf1b (has input Taf1b) PMID:9050847
- Taf3: enables, IPI with Tbpl2 (occurs in nucleus) PMID:17704303
- Taf4: enables, IPI with Tbp (has input Tbp) PMID:12665565
- Taf4b: enables, IPI with Zfp628 PMID:31932482
- Taf6: enables, IPI with Tbp (has input Tbp) PMID:12665565; IPI with Ercc1 (occurs in liver; occurs in nucleus; has input Ercc1) PMID:22323595
- Taf7 (TATA-box binding protein associated factor 7): enables, IPI with Tbp (has input Tbp) PMID:12665565; IPI with Tbp (has input Tbp) PMID:17242199; IPI with Ercc1 (occurs in liver; occurs in nucleus; has input Ercc1) PMID:22323595
- Taf7l: enables, IPI with Tbp (occurs in spermatocyte; has input Tbp) PMID:12665565; IPI with Taf1 (occurs in spermatocyte; has input Taf1) PMID:12665565; IPI with Tbp (has input Tbp) PMID:17242199
- Taf8: enables, IPI with Irf8 (has input Irf8) PMID:25331958
- Tal1: enables, IPI with Tcf3 (has input Tcf3) PMID:11439353; IPI with Ncapg2 (has input Ncapg2) PMID:14729962; IPI with Tcf3 (has input Tcf3) PMID:15314159; IPI with Trim27 (has input Trim27) PMID:16007160; 25 more
- Taldo1: enables, IPI with Taldo1 PMID:27703206
- Tamalin (trafficking regulator and scaffold protein tamalin): enables, IPI with Cyth3 (has input Cyth3) PMID:10828067
- Tank: enables, IPI with Tbk1 PMID:10581243; IPI with Tbk1 PMID:18583960; IPI with Tbk1 PMID:23746807; IPI with Traf1 PMID:15102471; 1 more
- Tap2: enables, IPI with PR:P14427 (has input PR:P14427) PMID:14735325
- Tapbp: enables, IPI with Bcap31 (has input Bcap31) PMID:15187134
- Tarbp2: enables, IPI with UniProtKB:Q8R418 PMID:17452327; IPI with Prkra PMID:17452327
- Tardbp: enables, IPI with Brdt PMID:22570411; IPI with Rabl2 (occurs in testis; has input Rabl2) PMID:23055941; IPI with Ppia PMID:25678563; IPI with Chchd10 PMID:28585542; 1 more
- Tas1r2: enables, IPI with Reep2 (occurs in taste receptor cell; occurs in circumvallate papillae; has input Reep2) PMID:20943918
- Tas1r3: enables, IPI with Reep2 (occurs in taste receptor cell; occurs in circumvallate papillae; has input Reep2) PMID:20943918
- Tax1bp1: enables, IPI with Traf6 PMID:18239685; IPI with Tnfaip3 PMID:18239685; IPI with Itch PMID:18246070
- Tax1bp3 (Tax1 (human T cell leukemia virus type I) binding protein 3): enables, IPI with Ctnnb1 (occurs in nucleus) PMID:12874278; IPI with UniProtKB:P35222 PMID:18835279
- Tbata (thymus, brain and testes associated): enables, IPI with Kif17 PMID:17196196; IPI with Uba3 PMID:20937703
- Tbc1d1: enables, IPI with Appl2 PMID:24879834; IPI with UniProtKB:Q8NEU8 PMID:24879834
- Tbc1d13: enables, IPI with Ppp1ca (has input Ppp1ca) PMID:14640981
- Tbc1d21: enables, IPI with Rap1a PMID:30360518; IPI with Tomm20 PMID:32976492; IPI with Armc12 PMID:33536340
- Tbc1d23: enables, IPI with UniProtKB:Q13439 PMID:29084197; IPI with UniProtKB:Q5T1M5 PMID:29084197; IPI with UniProtKB:Q641Q2 PMID:29084197; IPI with UniProtKB:Q658Y4 PMID:29084197; 3 more
- Tbc1d24: enables, IPI with Atp6v1b1 PMID:34811399
- Tbc1d32: enables, IPI with Cdk20 (has input Cdk20) PMID:20159594
- Tbcb: enables, IPI with Tuba1a PMID:20603323; IPI with Rabl2 (occurs in testis; has input Rabl2) PMID:23055941
- Tbk1: enables, IPI with Tank PMID:10581243; IPI with Tbkbp1 PMID:18583960; IPI with Tank PMID:18583960; IPI with UniProtKB:Q86WV6 PMID:21074459; 7 more
- Tbkbp1: enables, IPI with Tbk1 PMID:18583960
- Tbl1x: enables, IPI with PR:P45481 (has input PR:P45481) PMID:14980219; IPI with Ube2d1 (has input Ube2d1) PMID:14980219; IPI with Nrip1 (has input Nrip1) PMID:14980219; IPI with Barx2 (has input Barx2) PMID:15728386; 3 more
- Tbl1xr1: enables, IPI with Ube2d1 (has input Ube2d1) PMID:14980219; IPI with UniProtKB:P51608 PMID:23770565; IPI with Mecp2 PMID:28348241
- Tbp: contributes to, IPI with Msx1 PMID:10215616 | enables, IPI with Cited2 PMID:10593900; IPI with Taf4 (has input Taf4) PMID:12665565; IPI with Taf6 (has input Taf6) PMID:12665565; IPI with Taf7l (has input Taf7l) PMID:12665565; 13 more
- Tbpl1 (TATA box binding protein-like 1): enables, IPI with Gtf2a1l (has input Gtf2a1l) PMID:15927180; IPI with Gtf2a1 (has input Gtf2a1) PMID:15927180; IPI with Spata24 (has input Spata24) PMID:18418073
- Tbpl2 (TATA box binding protein like 2): enables, IPI with Taf3 (occurs in nucleus) PMID:17704303
- Tbx1: enables, IPI with Ash2l (has input Ash2l) PMID:20463296; IPI with Pitx2 (has input Pitx2) PMID:20816801; IPI with Ripply3 PMID:21177346; IPI with Smarcd1 (occurs in nucleus) PMID:22438823; 1 more
- Tbx15: enables, IPI with Tbx18 (has input Tbx18) PMID:17584735
- Tbx18: enables, IPI with Tbx15 (has input Tbx15) PMID:17584735; IPI with Six1 (has input Six1) PMID:20110314
- Tbx19: enables, IPI with Nr5a1 (has input Nr5a1) PMID:12651892
- Tbx2: enables, IPI with Nkx2-5 (has input Nkx2-5) PMID:12023302; IPI with UniProtKB:P23198 (occurs in lung mesenchyme) PMID:33795231; IPI with Hmgb2 (occurs in lung mesenchyme) PMID:33795231; IPI with Chd4 (occurs in lung mesenchyme) PMID:33795231
- Tbx21: enables, IPI with Gata3, Itk PMID:15662016; IPI with Smarca4 PMID:21095589; IPI with Kdm6b PMID:21095589; IPI with UniProtKB:Q03347 PMID:21151104; 4 more
- Tbx3: enables, IPI with UniProtKB:B7ZNG0 (has input Kif7) PMID:27046536
- Tbx4: enables, IPI with Sall4 (has input Sall4) PMID:16380715
- Tbx5: enables, IPI with Nkx2-5 (has input Nkx2-5) PMID:11572777; IPI with Sall4 (has input Sall4) PMID:16380715; IPI with PR:P79457 (has input PR:P79457) PMID:22192413; IPI with PR:P79457 (has input PR:P79457) PMID:23028370; 3 more
- Tcaf3: enables, IPI with Trpm8 (has input Trpm8) PMID:25559186
- Tcap: enables, IPI with Myoz3 (has input Myoz3) PMID:11842093; IPI with Csrp3 PMID:12507422
- Tcea1: enables, IPI with Eaf2 (has input Eaf2) PMID:12761297; IPI with Eaf2 PMID:12761297
- Tceal1 (transcription elongation factor A (SII)-like 1): enables, IPI with Cirsr (has input Cirsr) PMID:11591653
- Tcf12: enables, IPI with UniProtKB:P15923-2 PMID:10958665; IPI with Hand2 (has input Hand2) PMID:15351717; IPI with Tal1 PMID:16407974; IPI with Neurod2 (has input Neurod2) PMID:18214987; 3 more
- Tcf20: enables, IPI with Rnf4 (has input Rnf4) PMID:10849425
- Tcf21: enables, IPI with Tcf3 (has input Tcf3) PMID:11591653
- Tcf3: enables, IPI with Hand2 (occurs in transcription regulator complex) PMID:10924525; IPI with Hand1 (occurs in transcription regulator complex) PMID:10924525; IPI with Hey2 (has input Hey2) PMID:11076679; IPI with PR:Q9WV93 (has input PR:Q9WV93) PMID:11076679; 24 more
- Tcf4: enables, IPI with UniProtKB:O57337 PMID:11076679; IPI with UniProtKB:Q9UBP5 PMID:11076679; IPI with Id2 (has input Id2) PMID:11591653; IPI with PR:P20067 (has input PR:P20067) PMID:11591653; 11 more
- Tcf7: enables, IPI with Sox13 PMID:17218525
- Tcf7l1 (transcription factor 7 like 1 (T cell specific, HMG box)): enables, IPI with Esr1 (has input Esr1) PMID:18202148; IPI with Lef1 (has input Lef1) PMID:18202148; IPI with Ctnnb1 (has input Ctnnb1) PMID:18202148
- Tcf7l2: enables, IPI with Traf1 PMID:15102471; IPI with Hic1 PMID:16724116; IPI with Hdac1 (has input Hdac1) PMID:19503085; IPI with Hdac2 (has input Hdac2) PMID:19503085; 2 more
- Tcirg1: enables, IPI with Rab7, Rab27a (has input Rab27a) PMID:29712939
- Tcp1: enables, IPI with Nde1 PMID:11163258
- Tcp11: enables, IPI with Prkaca PMID:27105888; IPI with Mroh2b PMID:27105888
- Tcra: enables, IPI with UniProtKB:Q7TND8 PMID:21606376
- Tctn1: enables, IPI with Mks1 PMID:21565611; IPI with Tctn2 (has input Tctn2) PMID:22179047; IPI with Tmem231 (has input Tmem231) PMID:22179047; IPI with B9d2 (has input B9d2) PMID:22179047; 6 more
- Tctn2: enables, IPI with Tmem231 (has input Tmem231) PMID:22179047; IPI with B9d2 (has input B9d2) PMID:22179047; IPI with Mks1 (has input Mks1) PMID:22179047; IPI with Tctn1 (has input Tctn1) PMID:22179047; 5 more
- Tctn3: enables, IPI with Mks1 PMID:21565611
- Tdg: enables, IPI with UniProtKB:Q15788 PMID:16282588; IPI with UniProtKB:B9EJ16 PMID:18945672; ISS
- Tdrd1: enables, IPI with Mael PMID:16787967; IPI with Tdrd7 (has input Tdrd7) PMID:17141210; IPI with Piwil2 PMID:19465913; IPI with Asz1 PMID:19730684
- Tdrd6: enables, IPI with Tdrd7 (has input Tdrd7) PMID:17141210; IPI with Ddx4 PMID:19345099; IPI with Piwil2 PMID:19345099; IPI with Piwil1 PMID:19345099; 2 more
- Tdrd7 (tudor domain containing 7): enables, IPI with Mael (occurs in testis; has input Mael) PMID:16787967; IPI with Tdrd6 (occurs in testis; has input Tdrd6) PMID:17141210; IPI with Ddx4 (occurs in testis; has input Ddx4) PMID:17141210; IPI with Tdrd1 (occurs in testis; has input Tdrd1) PMID:17141210
- Tdrd9 (tudor domain containing 9): enables, IPI with Piwil4 PMID:20059948
- Tdrkh (tudor and KH domain containing protein): enables, IPI with Piwil1 (has input Piwil1) PMID:19918066; IPI with Piwil4 PMID:23714778; IPI with Piwil1 PMID:23714778
- Tead1: enables, IPI with Vgll2 (has input Vgll2) PMID:14762206; IPI with Tafazzin (has input Tafazzin) PMID:17689488; IPI with Yap1 (has input Yap1) PMID:17689488; IPI with Vgll3 (has input Vgll3) PMID:17689488; 9 more
- Tead2: enables, IPI with Ncoa1 (has input Ncoa1) PMID:10934189
- Tead4: enables, IPI with Vgll4 PMID:24525233; IPI with Vgll1 PMID:22632831
- Tec: enables, IPI with Stap1 (has input Stap1) PMID:11716489; IPI with Tnfrsf11a, Btk, Eeig1, Plcg2 PMID:23478294; IPI with Stac2 PMID:29348675
- Tecta: enables, IPI with Ceacam16 (has input Ceacam16) PMID:21368133; IPI with Ceacam16 PMID:25080593
- Tectb: enables, IPI with Ceacam16 PMID:25080593
- Tedc1: enables, IPI with Tedc2 PMID:29459677; IPI with Tedc2, Tube1, Tubd1 PMID:29459677
- Tedc2: enables, IPI with Tedc1 PMID:29459677; IPI with Tedc1, Tube1, Tubd1 PMID:29459677
- Tef: enables, IPI with Tef (has input Tef) PMID:1916262
- Tek: enables, IPI with Grb7 PMID:10521483; IPI with Grb2 PMID:10521483; IPI with Ptprb PMID:10557082; IPI with Tnip2 (has input Tnip2) PMID:20060382; 1 more
- Tekt3 (tektin 3): enables, IPI with Ccdc38 PMID:37709195
- Telo2: enables, IPI with Pih1d1, Ruvbl2 PMID:20864032; IPI with Pih1d1 PMID:24794838
- Tenm1: enables, IPI with PR:Q9WTS5 (has input PR:Q9WTS5) PMID:12000766; IPI with Hint1 PMID:31088288
- Tenm2: enables, IPI with Tenm1 (has input Tenm1) PMID:12000766; IPI with PR:Q9WTS6 (has input PR:Q9WTS6) PMID:12000766
- Tenm3 (teneurin transmembrane protein 3): enables, IPI with PR:Q9WTS5 (has input PR:Q9WTS5) PMID:12000766; IPI with Adgrl3 (has input Adgrl3) PMID:29414938
- Tenm4: enables, IPI with Crtac1 PMID:39195260
- Tent2: enables, IPI with Pabpc1 (has input Pabpc1) PMID:17927953; IPI with Cpeb1 (has input Cpeb1) PMID:17927953; IPI with PR:Q812E0 (has input PR:Q812E0) PMID:17927953; IPI with Cpsf1 (has input Cpsf1) PMID:17927953
- Terb1 (telomere repeat binding bouquet formation protein 1): enables, IPI with Stag3 PMID:24413433; IPI with Terf1 PMID:24413433; IPI with Sun1 PMID:24413433; IPI with Terb2 (has input Terb2) PMID:30718482
- Terb2: enables, IPI with Terb1 (has input Terb1) PMID:30718482; IPI with Majin (has input Majin) PMID:30718482
- Terf1: enables, IPI with PR:Q9QXG9 (has input PR:Q9QXG9) PMID:12676566; IPI with Dna2 PMID:23604072; IPI with Terb1 PMID:24413433; IPI with Fbxo47 PMID:31724724
- Terf2: enables, IPI with Terf2ip PMID:20339076; IPI with Dclre1b PMID:20619712; IPI with Terf2ip PMID:20622870; IPI with Dna2 PMID:23604072; 2 more
- Terf2ip: enables, IPI with Terf2 PMID:20339076; IPI with Terf2 PMID:20622870; IPI with Ikbkb PMID:20622870; IPI with Ikbkg PMID:20622870; 1 more
- Tert: enables, IPI with Pif1 (has input Pif1) PMID:17130244; IPI with Smarca4 PMID:19571879; IPI with Slc2a4 (occurs in myoblast; has input Slc2a4) PMID:24970747; IPI with Slc2a1 (occurs in myoblast; has input Slc2a1) PMID:24970747; 1 more
- Tespa1: enables, IPI with UniProtKB:Q14571 PMID:28598420; IPI with UniProtKB:Q14573 PMID:28598420; IPI with UniProtKB:Q14643 PMID:28598420
- Tet1: enables, IPI with Sin3a PMID:21490601; IPI with Hcfc1 PMID:23352454; IPI with Ogt PMID:23352454; IPI with Egr1 PMID:31467272
- Tet2: enables, IPI with Ogt PMID:23222540; IPI with UniProtKB:P22561 PMID:25601757
- Tet3: enables, IPI with UniProtKB:O15294 PMID:23353889; IPI with PR:Q6NXI8 (has input PR:Q6NXI8) PMID:23690950; IPI with Mettl23 PMID:28930672
- Tex101: enables, IPI with Ly6k PMID:18503752; IPI with Dpep3 PMID:21724266; IPI with Adam3 PMID:23633567; IPI with Adam3, Adam5 PMID:23969891; 1 more
- Tex11: enables, IPI with Sycp2 (has input Sycp2) PMID:18316482
- Tex12: enables, IPI with Syce2 (occurs in testis; has input Syce2) PMID:16968740; IPI with Syce2 PMID:16968740
- Tex14: enables, IPI with Cep55 (has input Cep55) PMID:20176808; IPI with Cep55 (occurs in intercellular bridge) PMID:20176808; IPI with Rbm44 PMID:21364893
- Tex15: enables, IPI with Piwil2 PMID:32381626; IPI with Piwil4 PMID:32719317
- Tex19.1: enables, IPI with Ubr2 (has input Ubr2) PMID:21103378; IPI with Tdrd6, Ranbp9, Edc4, Ddx4 PMID:28254886; IPI with UniProtKB:P11260 PMID:28806172
- Tex19.2: enables, IPI with Ubr2 (has input Ubr2) PMID:21103378; IPI with Tdrd6, Ranbp9, Edc4, Ddx4 PMID:28254886
- Tex38: enables, IPI with Zdhhc19 PMID:40030029
- Tfap2a: enables, IPI with Tfap2d (has input Tfap2d) PMID:11522791; IPI with Ston1 (has input Ston1) PMID:26437238
- Tfap2b: enables, IPI with Tfap2e (has input Tfap2e) PMID:14572467
- Tfap2c: enables, IPI with Tfap2e (has input Tfap2e) PMID:14572467
- Tfap2d: enables, IPI with Tfap2a (has input Tfap2a) PMID:11522791; IPI with Tfap2d (has input Tfap2d) PMID:11522791; IPI with Ash2l PMID:18495928
- Tfap2e: enables, IPI with Tfap2a (has input Tfap2a) PMID:14572467; IPI with Tfap2c (has input Tfap2c) PMID:14572467; IPI with Tfap2b (has input Tfap2b) PMID:14572467
- Tfcp2l1: enables, IPI with Esrrb PMID:20362541
- Tfdp1 (transcription factor Dp 1): enables, IPI with Sertad2 (has input Sertad2) PMID:11331592; IPI with Sertad1 (has input Sertad1) PMID:11331592; IPI with E2f3 (has input E2f3) PMID:15448153; IPI with E2f2 (has input E2f2) PMID:15448153; 5 more
- Tfdp2 (transcription factor Dp 2): enables, IPI with Ywhae PMID:16482218; IPI with E2f5 PMID:16482218
- Tfe3: enables, IPI with Tsc22d1 PMID:20713358
- Tff1: enables, IPI with Muc5ac (has input Muc5ac) PMID:10611155
- Tfg: enables, IPI with Pik3r1 (has input Pik3r1) PMID:11591653; IPI with Scp2 (has input Scp2) PMID:11591653; IPI with PR:P35545 (has input PR:P35545) PMID:11591653; IPI with Tssk1 (has input Tssk1) PMID:11591653; 5 more
- Tfip11: enables, IPI with Tuft1 PMID:10806191; IPI with Dhx15 PMID:19165350
- Tfr2: enables, IPI with Hfe PMID:16893896
- Tfrc: enables, IPI with Hfe PMID:16893896; IPI with Snx3 (has input Snx3) PMID:23416069; IPI with Vps35 (has input Vps35) PMID:23416069
- Tgfa: enables, IPI with Bgn (has input Bgn) PMID:15572151
- Tgfb1: enables, IPI with Tgfbr3 PMID:12773577; IPI with Tgfbr2 PMID:12773577; IPI with Tgfbr1 PMID:12773577; IPI with Nrep (has input Nrep) PMID:14985127; 6 more
- Tgfb1i1: enables, IPI with Plekhh2 PMID:22832517; IPI with UniProtKB:Q05397 PMID:9756887
- Tgfb2: enables, IPI with Nrep (has input Nrep) PMID:14985127; IPI with Htra3 PMID:15206957; IPI with Mfap5 PMID:23963447
- Tgfb3: enables, IPI with Lrrc32 PMID:28912269
- Tgfbr1: enables, IPI with Tgfb1 PMID:12773577; IPI with Acvrl1 (has input Acvrl1) PMID:14580334; IPI with Rasl11b (has input Rasl11b) PMID:15239668; IPI with Shc1 PMID:17673906; 16 more
- Tgfbr2 (transforming growth factor, beta receptor II): enables, IPI with Tgfb1 PMID:12773577; IPI with Rasl11b (has input Rasl11b) PMID:15239668; IPI with Shc1 PMID:17673906; IPI with Cdh5 PMID:18337748; 5 more
- Tgfbr3: enables, IPI with Tgfb1 PMID:12773577
- Tgif1 (TGFB-induced factor homeobox 1): enables, IPI with Rxra (has input Rxra) PMID:16428452
- Thbs1: enables, IPI with Atf6 PMID:22682248
- Thbs2: enables, IPI with Cd36 PMID:15748999; IPI with Hrg PMID:15748999; IPI with UniProtKB:Q07954 PMID:20472562; IPI with UniProtKB:Q63722 PMID:20472562
- Thbs4: enables, IPI with Atf6 PMID:22682248
- Themis: enables, IPI with Grb2 PMID:19597497; IPI with Grb2 PMID:19597498; IPI with Itk PMID:19597499; IPI with Plcg1 PMID:19597499; 9 more
- Themis2 (thymocyte selection associated family member 2): enables, IPI with Vav1 (occurs in B cell; has input Vav1) PMID:22732588; IPI with Vav1 (occurs in thymocyte; has input Vav1) PMID:22732588; IPI with Lat (occurs in B cell; has input Lat) PMID:22732588; IPI with Lat (occurs in thymocyte; has input Lat) PMID:22732588; 5 more
- Thoc1: enables, IPI with Thoc2 (has input Thoc2) PMID:24315442
- Thoc2 (THO complex 2): enables, IPI with Thoc6 (has input Thoc6) PMID:24315442; IPI with Thoc7 (has input Thoc7) PMID:24315442; IPI with Thoc5 (has input Thoc5) PMID:24315442; IPI with Thoc1 (has input Thoc1) PMID:24315442; 1 more
- Thoc3: enables, IPI with Thoc2 (has input Thoc2) PMID:24315442
- Thoc5: enables, IPI with Csf1r (has input Csf1r) PMID:10597251; IPI with Thoc2 (has input Thoc2) PMID:24315442
- Thoc6: enables, IPI with Thoc2 (has input Thoc2) PMID:24315442
- Thoc7: enables, IPI with UniProtKB:Q9GZT8 PMID:12951069; IPI with Thoc2 (has input Thoc2) PMID:24315442
- Thra: enables, IPI with Hr (has input Hr) PMID:11641275; IPI with PR:Q5SEK5 PMID:15322135; IPI with Per2 PMID:20159955; IPI with UniProtKB:D4A055 PMID:22892567
- Thrap3: enables, IPI with Clock PMID:24043798; IPI with Bmal1 PMID:24043798
- Thrb (thyroid hormone receptor beta): enables, IPI with Aip PMID:16936638; IPI with Pik3r1 (has input Pik3r1) PMID:17606624; IPI with PR:Q60974 (has input PR:Q60974) PMID:19052228; IPI with Irf8 (has input Irf8) PMID:25331958; 1 more
- Thrsp: enables, IPI with Mid1ip1 PMID:20952656
- Thsd4: enables, IPI with Fbn1 (has input Fbn1) PMID:19940141
- Tial1: enables, IPI with Hnrnpm PMID:20477871; IPI with Srsf1 PMID:20477871; IPI with UniProtKB:Q8K2L4 PMID:20477871
- Tiam1: enables, IPI with Cd44 PMID:19893486; IPI with Dvl2 (occurs in brain) PMID:23109420; IPI with Dvl3 PMID:23109420; IPI with Dvl3 (occurs in brain; occurs in dopaminergic neuron; part of Wnt signaling pathway) PMID:23109420
- Tiam2: enables, IPI with Cd44 PMID:19893486; IPI with UniProtKB:Q8TEW0 PMID:19893486; IPI with UniProtKB:Q8TEW0-2 PMID:19893486
- Ticam1: enables, IPI with Tirap PMID:14517278; IPI with Traf3 PMID:16306936; IPI with Traf3 PMID:16306937; IPI with Trafd1 PMID:18849341; 8 more
- Ticam2: enables, IPI with Tirap PMID:14517278
- Tifa: enables, IPI with Traf2 (part of tumor necrosis factor-mediated signaling pathway; part of positive regulation of canonical NF-kappaB signal transduction; has input Traf2) PMID:11798190; IPI with Traf6 PMID:12566447; IPI with Irak1 PMID:12566447
- Tigit (T cell immunoreceptor with Ig and ITIM domains): enables, IPI with UniProtKB:Q60977 PMID:24658051
- Timd4: enables, IPI with Havcr1 PMID:15793576
- Timeless: enables, IPI with Per1 (has input Per1) PMID:10231394; IPI with Per1 PMID:10231394; IPI with Tipin (has input Tipin) PMID:12875843; IPI with Chek1 PMID:23418588; 4 more
- Timm22: enables, IPI with Pdcd6 (has input Pdcd6) PMID:11591653
- Timm44: enables, IPI with Slc25a4 PMID:31618756; IPI with Slc25a5 PMID:31618756
- Tinf2: enables, IPI with Terf1 (has input Terf1) PMID:12676566
- Tipin: enables, IPI with Timeless (has input Timeless) PMID:12875843; IPI with Prdx2 (has input Prdx2) PMID:17141802; IPI with Rpa2 (has input Rpa2) PMID:17141802
- Tirap: enables, IPI with Myd88 (has input Myd88) PMID:11544529; IPI with Myd88 PMID:11544529; IPI with Ticam1 PMID:14517278; IPI with Ticam2 PMID:14517278; 1 more
- Tjap1: enables, IPI with Arf6 (has input Arf6) PMID:22841714; IPI with Arf6 PMID:22841714
- Tjp1: enables, IPI with Cldn4 PMID:10601346; IPI with Cldn5 PMID:10601346; IPI with Cldn1 PMID:10601346; IPI with Cldn2 PMID:10601346; 16 more
- Tjp2: enables, IPI with Cldn4 PMID:10601346; IPI with Cldn5 PMID:10601346; IPI with Cldn1 PMID:10601346; IPI with Cldn2 PMID:10601346; 7 more
- Tjp3: enables, IPI with Cldn4 PMID:10601346; IPI with Cldn5 PMID:10601346; IPI with Cldn1 PMID:10601346; IPI with Cldn2 PMID:10601346; 5 more
- Tkfc: enables, IPI with Rabl2 (occurs in testis; has input Rabl2) PMID:23055941
- Tldc2: enables, IPI with Atp6v1b1 PMID:34811399
- Tle1 (transducin-like enhancer of split 1): enables, IPI with Tle1 (has input Tle1) PMID:12359720; IPI with Barx2 (has input Barx2) PMID:15528197; IPI with Lbx1 (has input Lbx1) PMID:15528197; IPI with Foxg1 (has input Foxg1) PMID:16314515; 2 more
- Tle3: enables, IPI with Nkx2-2 (has input Nkx2-2) PMID:17202186
- Tle4: enables, IPI with Six3 (has input Six3) PMID:12050133; IPI with Six6 (has input Six6) PMID:12050133; IPI with Six3 PMID:12050133; IPI with Otx1 (has input Otx1) PMID:15105370; 6 more
- Tle5: enables, IPI with Six3 (has input Six3) PMID:12050133; IPI with Six6 (has input Six6) PMID:12050133; IPI with Six3 (occurs in nucleus) PMID:12050133; IPI with Msx1 (has input Msx1) PMID:16002402; 1 more
- Tle6: enables, IPI with Foxg1 (has input Foxg1) PMID:16314515; IPI with Ooep (has input Ooep) PMID:18804437; IPI with Nlrp5 (has input Nlrp5) PMID:18804437; IPI with UniProtKB:O88942 PMID:23990468; 5 more
- Tln1: enables, IPI with UniProtKB:P12003 PMID:15272303; IPI with UniProtKB:P12003 PMID:15642262; IPI with UniProtKB:P05106 PMID:17218263; IPI with Vcl PMID:20308429; 9 more
- Tln2: enables, IPI with UniProtKB:P05556-5 PMID:21134644
- Tlr11: enables, IPI with UniProtKB:A0A0H3NMJ6 PMID:23101627
- Tlr13: enables, IPI with Unc93b1 PMID:17452530; IPI with Myd88 (has input Myd88) PMID:21131352
- Tlr2: enables, IPI with Myd88 PMID:16832055; IPI with Tirap PMID:17322885; IPI with Tlr6 (has input Tlr6) PMID:19931471; IPI with Myd88 PMID:23994200; 4 more
- Tlr3: enables, IPI with Unc93b1 PMID:17452530; IPI with Wdfy1 PMID:25736436; IPI with Ticam1 PMID:25736436; IPI with Rnf170 (occurs in macrophage) PMID:31076723; 2 more
- Tlr4: enables, IPI with Ly96 PMID:17803912; IPI with Tradd PMID:18719121; IPI with Saa3 (has input Saa3) PMID:18820689; IPI with Ly96 PMID:21857663; 12 more
- Tlr5: enables, IPI with UniProtKB:A0A0H3NMJ6 PMID:23101627; IPI with UniProtKB:Q56086 PMID:23101627
- Tlr6: enables, IPI with Tlr2 (has input Tlr2) PMID:19931471
- Tlr7: enables, IPI with Unc93b1 PMID:17452530; IPI with Myd88 PMID:25848864; IPI with Smpdl3b PMID:26095358
- Tlr8: enables, IPI with Smpdl3b PMID:26095358
- Tlr9: enables, IPI with Unc93b1 PMID:17452530; IPI with Myd88 PMID:18820679; IPI with Unc93b1 PMID:18931679; IPI with Cd300ld3 (has input Cd300ld3) PMID:21940676; 2 more
- Tlx1: enables, IPI with Pbx1 (has input Pbx1) PMID:15944191
- Tlx2 (T cell leukemia, homeobox 2): enables, IPI with Ywhah (has input Ywhah) PMID:9738002
- Tlx3 (T cell leukemia, homeobox 3): enables, IPI with Pbx3 (has input Pbx3) PMID:15466398
- Tm4sf19: enables, IPI with Itgb3, Itgav PMID:38016540
- Tm9sf5: enables, IPI with Skic3 (has input Skic3) PMID:34635817; IPI with Notch2 (occurs in oocyte; has input Notch2) PMID:34635817; IPI with Dll3 (has input Dll3) PMID:34635817; IPI with Akt1 (has input Akt1) PMID:34635817; 2 more
- Tmc1: enables, IPI with Pcdh15 PMID:25114259; IPI with Tomt PMID:28504928; IPI with Tomt PMID:28534737; IPI with UniProtKB:E2JF22 PMID:38228630; 1 more
- Tmc2: enables, IPI with Pcdh15 PMID:25114259; IPI with Tomt PMID:28504928; IPI with UniProtKB:E2JF22 PMID:38228630
- Tmc6: enables, IPI with Tmc8 PMID:32917726; IPI with Cib1 PMID:32917726
- Tmc7: enables, IPI with Piezo2 PMID:38568807
- Tmc8: enables, IPI with Tmc6 PMID:32917726; IPI with Cib1 PMID:32917726
- Tmed2: enables, IPI with Agr2 (has input Agr2) PMID:31040128
- Tmem100: enables, IPI with Trpv1 PMID:25640077; IPI with Trpa1 PMID:25640077
- Tmem108: enables, IPI with Dst PMID:17287360; IPI with Sh3gl2 PMID:21849472; IPI with Cyfip2, Cyfip1 PMID:27605705
- Tmem109: enables, IPI with UniProtKB:P02511 PMID:23542032
- Tmem119: enables, IPI with Smad1 (has input Smad1) PMID:21239498; IPI with Smad5 (has input Smad5) PMID:21239498; IPI with Runx2 (has input Runx2) PMID:21239498
- Tmem132a (transmembrane protein 132A): enables, IPI with Wls (has input Wls) PMID:33324648
- Tmem158: enables, IPI with Itgb1 PMID:15102471
- Tmem163: enables, IPI with Mcoln1 PMID:25130899
- Tmem17: enables, IPI with Tctn2 (has input Tctn2) PMID:22179047; IPI with Tmem231 (has input Tmem231) PMID:22179047; IPI with B9d2 (has input B9d2) PMID:22179047; IPI with Mks1 (has input Mks1) PMID:22179047; 5 more
- Tmem174 (transmembrane protein 174): enables, IPI with UniProtKB:Q60825 PMID:35459732
- Tmem176a: enables, IPI with Tmem176b (has input Tmem176b) PMID:20501748
- Tmem176b: enables, IPI with Tmem176a (has input Tmem176a) PMID:20501748
- Tmem178: enables, IPI with Stim1 PMID:26644563
- Tmem18: enables, IPI with UniProtKB:Q9BTX1 (has input UniProtKB:Q9BTX1) PMID:28811369; IPI with UniProtKB:Q9NRG9 (has input UniProtKB:Q9NRG9) PMID:28811369
- Tmem201: enables, IPI with Lmna (has input Lmna) PMID:22349700; IPI with Sun2 (has input Sun2) PMID:22349700; IPI with Sun2 (occurs in nuclear envelope; occurs in transmembrane actin-associated (TAN) line) PMID:22349700
- Tmem204: enables, IPI with Flt4 (has input Flt4) PMID:20439428; IPI with Kdr (has input Kdr) PMID:20439428
- Tmem216: enables, IPI with Gli2 PMID:38261656; IPI with Gli3 PMID:38261656; IPI with Sufu PMID:38261656
- Tmem231: enables, IPI with Tctn2 (has input Tctn2) PMID:22179047; IPI with B9d2 (has input B9d2) PMID:22179047; IPI with Mks1 (has input Mks1) PMID:22179047; IPI with Tctn1 (has input Tctn1) PMID:22179047; 5 more
- Tmem232: enables, IPI with PR:Q61999 (occurs in outer dense fiber) PMID:37371084
- Tmem233: enables, IPI with Scn9a PMID:37117223
- Tmem237: enables, IPI with Myo6 (has input Myo6) PMID:20375344; IPI with Myo5a (has input Myo5a) PMID:20375344; IPI with Arr3 (has input Arr3) PMID:20375344
- Tmem240: enables, IPI with Emd (has input Emd) PMID:32535204
- Tmem25: enables, IPI with Grin2b PMID:31424425
- Tmem259: enables, IPI with Erlin2 PMID:25977983
- Tmem33: enables, IPI with Mospd3 (has input Mospd3) PMID:11591653
- Tmem35a: enables, IPI with Canx PMID:32783947; IPI with Rpn1 PMID:32783947; IPI with Rpn2 PMID:32783947
- Tmem43 (transmembrane protein 43): enables, IPI with Gja1
- Tmem47: enables, IPI with Fyb1 (occurs in cytoplasm; occurs in plasma membrane) PMID:21881001
- Tmem63b: enables, IPI with Slc19a2 PMID:39217145
- Tmem64 (transmembrane protein 64): enables, IPI with Atp2a2 (occurs in osteoclast; has input Atp2a2) PMID:23395171; IPI with Pdia3 (occurs in osteoclast; has input Pdia3) PMID:23395171
- Tmem65: enables, IPI with Dsp PMID:26403541; IPI with Gja1 PMID:26403541; IPI with Scn1b PMID:36257954
- Tmem88: enables, IPI with Dvl1 PMID:21044957
- Tmem98: enables, IPI with Myrf PMID:30249802
- Tmf1 (TATA element modulatory factor 1): enables, IPI with Trnp1 PMID:16792503
- Tmie: enables, IPI with Tomt PMID:28504928; IPI with Lhfpl5, Lhfpl3 PMID:36917610
- Tmod3: enables, IPI with Ypel4 (has input Ypel4) PMID:34354145
- Tmpo: enables, IPI with Gmcl1 (has input Gmcl1) PMID:11591818; IPI with Zbtb7b PMID:22726435
- Tmprss11e: enables, IPI with PR:P22777 (has input PR:P22777) PMID:15328353; IPI with Serpina5 (has input Serpina5) PMID:15328353; IPI with UniProtKB:P22777 PMID:15328353; IPI with Serpina5 PMID:15328353
- Tmprss7: enables, IPI with UniProtKB:P01008 PMID:15853774; IPI with UniProtKB:P01009 PMID:15853774; IPI with UniProtKB:P05121 PMID:15853774; IPI with UniProtKB:P05154 PMID:15853774; 1 more
- Tmsb4x: enables, IPI with Ilk (has input Ilk) PMID:15565145; IPI with Lims1 (has input Lims1) PMID:15565145; IPI with UniProtKB:Q8WWQ8 PMID:18519035
- Tnf (tumor necrosis factor): enables, IPI with Krt17 PMID:16702408
- Tnfaip3: enables, IPI with Tnip1 PMID:10385526; IPI with Tnip2 (has input Tnip2) PMID:11390377; IPI with Tnip1 PMID:12586352; IPI with Traf2 PMID:15102471; 8 more
- Tnfaip8l1: enables, IPI with Fbxw5 PMID:21600655
- Tnfaip8l2: enables, IPI with Casp8 PMID:18455983
- Tnfrsf11a: enables, IPI with Traf2 PMID:10097072; IPI with Traf6 PMID:10097072; IPI with Traf3 PMID:15102471; IPI with Bag6 PMID:15102471; 5 more
- Tnfrsf11b (tumor necrosis factor receptor superfamily, member 11b (osteoprotegerin)): enables, IPI with Tnfsf11 PMID:23039992
- Tnfrsf12a: enables, IPI with Rac1 (has input Rac1) PMID:14573547
- Tnfrsf14: enables, IPI with Btla (has input Btla) PMID:15568026
- Tnfrsf18: enables, IPI with Siva1 PMID:12478477; IPI with Tnfsf18 PMID:14647196; IPI with Tnfsf18 PMID:18182486
- Tnfrsf19 (tumor necrosis factor receptor superfamily, member 19): enables, IPI with UniProtKB:P30086 PMID:30337686; IPI with UniProtKB:P35232 PMID:30337686
- Tnfrsf1a: enables, IPI with UniProtKB:P27958-PRO_0000037566 PMID:11374864; IPI with Traf2 PMID:11374864; IPI with UniProtKB:Q15628 PMID:11374864; IPI with Slc39a7 PMID:15102471; 11 more
- Tnfrsf1b: enables, IPI with Krt18 (has input Krt18) PMID:10747083; IPI with Krt8 (has input Krt8) PMID:10747083
- Tnfrsf22: enables, IPI with Tnfsf10 (has input Tnfsf10) PMID:12466268
- Tnfrsf23: enables, IPI with Tnfsf10 (has input Tnfsf10) PMID:12466268
- Tnfrsf4: enables, IPI with Siva1 PMID:12478477; IPI with Traf2 PMID:21282629; IPI with Tnfsf4 PMID:7749983; IPI with Traf2 PMID:9418902
- Tnfrsf9: enables, IPI with UniProtKB:Q12933 PMID:10518213; IPI with UniProtKB:Q12933 PMID:9418902
- Tnfsf11: enables, IPI with Tnfsf11 (has input Tnfsf11) PMID:11859102; IPI with UniProtKB:P35555 PMID:24039232; IPI with Tnfrsf11a PMID:21059944; IPI with Tnfrsf11b PMID:23039992; 1 more
- Tnfsf14: enables, IPI with UniProtKB:Q71F55 PMID:27152329
- Tnfsf18: enables, IPI with Tnfrsf18 PMID:14647196; IPI with Tnfrsf18 PMID:18182486
- Tnfsf4: enables, IPI with UniProtKB:P23510 PMID:16905106
- Tnik: enables, IPI with Nedd4 PMID:20159449; IPI with Rap2a PMID:20159449
- Tnip1: enables, IPI with Tnfaip3 PMID:10385526; IPI with Tnfaip3 PMID:12586352; IPI with Tnfaip3 PMID:19060883; IPI with Myd88 PMID:22011580
- Tnip2: enables, IDA (occurs in cytoplasm; has input Tnfaip3) PMID:11390377; IPI with Tek (has input Tek) PMID:20060382
- Tnk2: enables, IPI with Cdc42 (has input Cdc42) PMID:16052498; IPI with UniProtKB:P16333-1 PMID:16777958; IPI with Nck1 PMID:16777958; IPI with UniProtKB:P00533 PMID:17182860; 5 more
- Tnpo1: enables, IPI with Rabl2 (occurs in testis; has input Rabl2) PMID:23055941
- Tnpo2: enables, IPI with Elavl1 (has input Elavl1) PMID:17475777; IPI with Rabl2 (occurs in testis; has input Rabl2) PMID:23055941
- Tns3: enables, IPI with Dock5 (occurs in osteoclast; has input Dock5) PMID:27505886; IPI with Itgb3 (occurs in osteoclast; has input Itgb3) PMID:27505886
